# TAF4 (TATA-box binding protein associated factor 4)

Organism: Homo sapiens
Source: TFLink, small- and large-scale evidence

Targets (2):
CDKN1A, ATF7
